Jervell Lange-Nielsen syndrome
Homo sapiens, Enrichr library Rare Diseases AutoRIF Gene Lists

Set type: genes associated with a disease
Resource: https://amp.pharm.mssm.edu/geneshot/

Genes (51):
- TPTE (transmembrane phosphatase with tensin homology)
- SLC11A2 (solute carrier family 11 member 2)
- KCNJ2 (potassium inwardly rectifying channel subfamily J member 2)
- CACNA1C (calcium voltage-gated channel subunit alpha1 C)
- GJB2 (gap junction protein beta 2)
- KCNE2 (potassium voltage-gated channel subfamily E regulatory subunit 2)
- ABR (ABR activator of RhoGEF and GTPase)
- AKAP9 (A-kinase anchoring protein 9)
- KCNQ1 (potassium voltage-gated channel subfamily Q member 1)
- KCNH6 (potassium voltage-gated channel subfamily H member 6)
- MINK1 (misshapen like kinase 1)
- MAL (mal, T cell differentiation protein (MAL blood group))
- CAV3 (caveolin 3)
- NKX2-5 (NK2 homeobox 5)
- MPG (N-methylpurine DNA glycosylase)
- CASQ2 (calsequestrin 2)
- KCNQ2 (potassium voltage-gated channel subfamily Q member 2)
- KCNH2 (potassium voltage-gated channel subfamily H member 2)
- CLRN1 (clarin 1)
- CACNA1D (calcium voltage-gated channel subunit alpha1 D)
- IK (IK cytokine)
- HFE (homeostatic iron regulator)
- SLC26A4 (solute carrier family 26 member 4)
- ANK2 (ankyrin 2)
- SCD (stearoyl-CoA desaturase)
- NODAL (nodal growth differentiation factor)
- GJB6 (gap junction protein beta 6)
- RYR1 (ryanodine receptor 1)
- KCNQ4 (potassium voltage-gated channel subfamily Q member 4)
- NAV1 (neuron navigator 1)
- CHD7 (chromodomain helicase DNA binding protein 7)
- KLF4 (KLF transcription factor 4)
- TBX1 (T-box transcription factor 1)
- KCNE1 (potassium voltage-gated channel subfamily E regulatory subunit 1)
- RYR3 (ryanodine receptor 3)
- KIT (KIT proto-oncogene, receptor tyrosine kinase)
- ERG (ETS transcription factor ERG)
- SCN5A (sodium voltage-gated channel alpha subunit 5)
- REN (renin)
- CAST (calpastatin)
- INA (internexin neuronal intermediate filament protein alpha)
- SCN4B (sodium voltage-gated channel beta subunit 4)
- MPZ (myelin protein zero)
- KL (klotho)
- TMC1 (transmembrane channel like 1)
- SCN4A (sodium voltage-gated channel alpha subunit 4)
- MPI (mannose phosphate isomerase)
- RYR2 (ryanodine receptor 2)
- KCNQ5 (potassium voltage-gated channel subfamily Q member 5)
- KCNE3 (potassium voltage-gated channel subfamily E regulatory subunit 3)
- SOX2 (SRY-box transcription factor 2)
